Organism: Homo sapiens
Source: ChEA3 tissue library, adipose
Content: genes co-expressed with the factor in samples of this tissue

Co-expressed genes (300):
NUP214, GPATCH8, NCOA6, PHF21A, GATAD2B, SIN3A, PRDM2, SP2, SRRM2, SPEN, MEF2D, MPHOSPH8, KMT2E, NCOA1, ZNF592, KANSL3, SCAF4, SRRM1, STXBP1, DCAF5, ZNF142, GAB2, WNK1, EP300, RNF214,
KAT6B, FAM120B, CREBBP, PHF2, KANSL1, MLLT10, KDM3B, NHSL2, WASF2, TJP1, KMT2A, DYNC2I1, ATF7, PHACTR4, GARRE1, SETD5, SMARCA2, YLPM1, PPP1R13B, PTPN3, POM121, ZMIZ1, AFF1, ATXN2, POGZ,
USP36, CNOT4, SYNRG, MAML3, ZFP36L1, MRNIP, POM121C, ERC1, RUNX1T1, FAM193A, ZNF532, BICRAL, OSBPL2, RBPMS, NIPBL, SRCAP, PCDH1, TENT4A, HIVEP1, SMARCC2, CBFA2T2, TCF7L2, CSNK2A2, ADCYAP1R1, IGSF10,
HYPK, PER2, PODN, SMG7, ZNF366, MTCL2, PER3, TRPV1, VPS39, BAZ2A, NSD3, CFLAR, PCM1, WIPF2, GABPB2, GGA2, RP11-274B21.1, AFF3, SFSWAP, SERPING1, HECTD4, GOLGB1, KIF16B, APOD, PPP1R12B,
SHROOM4, BPTF, KIAA1671, NCBP3, PARD3B, PIK3C2B, ABI2, RBM28, LHFPL6, NSRP1, FBXL7, SOX5, NFIC, SEC24B, KDM2A, BOD1L1, ANKHD1-EIF4EBP3, MOB3B, R3HDM1, SPDYE16, CREB3L2, C2CD2, TNRC6C, ITSN1, ANKRD36B,
NOL4L, DIDO1, PCDHB13, NFIA, PEAK1, PRRC2C, KMT2D, TMEM63A, NR5A2, CDC42BPA, RBBP6, SLC7A2, GSE1, SP1, RBMS2, PHLPP1, FYCO1, MED14, CDH23, KAT6A, CCDC149, MYORG, ARHGEF9, CLASP1, ZNF704,
MAML2, GNG7, ZNF7, BRD10, LONRF2, NPIPB4, HLF, ZC3H13, MDM4, BCAS3, GOSR1, CLIP1, ERICH1, ABCC9, ARHGEF5, UBN2, RNF38, APBB2, MRTFB, WDFY2, RERE, ADGRL1, CYP4V2, MAGI1, MBD5,
RP11-325O24.5, TUT4, ARHGAP26, EPB41L4A, NEXMIF, TAF3, SCAPER, WAC, ZFPM2, MAP4, DNHD1, RP11-206L10.2, DUSP16, BAZ2B, PRIMA1, SSBP2, HNRNPUL1, KMT2C, YTHDC1, AUTS2, SCAND2P, FRMD4A, MLXIP, TPR, BLOC1S6,
LARP1, CACHD1, TREH, HIF1AN, AC073333.1, FBXL20, DAAM2, PRELP, SACK1F, TSHZ2, TNRC6A, ZNF384, BTG2, CAMK1D, COPS7B, ARID1A, NR1D1, SECISBP2, ADRB2, MTSS1, RILPL2, FAM241A, MARF1, GPRASP1, KIAA1328,
NCOA7, ZSCAN30, YY1AP1, PTPRM, PIAS1, TACC2, MPV17L, NFIB, ASH1L, ARNT, SRSF4, TRMT10B, PHF3, ARHGAP35, C2CD3, REL, ADRA1A, STARD9, GAB1, STARD13, KLF7, NBPF9, RPAP2, ZFHX4, MED12,
ZCCHC14, RBM25, EP400P1, LUC7L, SH3D19, PLXNA4, UTRN, KALRN, TMEM106A, FAXDC2, ELF2, HIPK2, SNX1, GRK3, RP11-157G21.2, DIAPH2, PRR3, LTO1, CYB5R5, RALGAPA2, KLHL3, PROSER1, ARHGAP17, KLF3, TCEANC2,
CCDC30, IQSEC1, MDC1, ADAMTSL3, FIGN, ARID4A, RSF1, TMOD1, MYCBP2, KLHL6, L3MBTL1, BCL2, EPB41L2, USF3, AHCYL1, FGF13, PATE4, PHF12, SEMA6D, CWF19L2, PCDHB11, CCL28, ZNF609, ZNF264, FAM117B

Transcription factor: ZHX2 (zinc fingers and homeoboxes 2)
